Transcription factor: Nr3c1 (nuclear receptor subfamily 3, group C, member 1)
Species: Mus musculus
Database: TransmiR v3, literature

Activated microRNAs (1):
- mmu-mir-27b: feedback loop; PMID 25187367
